Organism: Homo sapiens
Source: ChEA3 tissue library, fibroblast
Content: genes co-expressed with the factor in samples of this tissue

Co-expressed genes (300):
RP11-813P10.1, RP6-99M1.1, MUCL3, CTB-113I20.1, RP11-158M2.6, RP11-1094M14.1, RP11-618K16.4, FTLP16, RP11-550I24.3, RP11-640N20.5, SNRPCP14, RP11-403I13.9, RP11-420B22.2, AC093166.4, XXBAC-BPG111L9.11, KB-1396H2.2, AC104304.4, UBE2FP1, RP11-526I8.2, RP11-318G8.1, OR52H2P, RP11-15H20.8, HIGD1AP17, RP11-345I18.4, RP3-408N23.4,
RP11-927P21.12, HLA-DPA3, AC006499.3, RP11-346J10.3, RP11-58A17.3, TCEAL2, RP11-181D18.4, PHB1P2, TEX56P, TRBV12-3, CLCP1, SLC39A2, SLCO5A1, AC006499.6, NDUFB4P4, LEMD1, RP11-296O14.2, RP5-1155K23.4, CTC-260E6.7, TUBA5P, RPS15A, TAS2R6P, ABCF2P2, RP11-416H1.1, RP3-425C14.7,
MRPS18BP2, FUBP1, TKTL1, RP1-273P12.1, H1-6, KRT18P52, BCAR1P2, NKRF, STAG3, RPL3P10, ATP6V0E1P3, NUP155, HLA-DPB2, OR13K1P, ZFP62, AIF1, VN1R85P, UPK1A, HPS3, SLC29A2, NR6A1, KCNJ9, HMSD, RP11-545M17.2, ZNF728,
KRT8P48, ZNF676, B3GALT5, DNM1P48, TARBP1, MT1DP, SLC2A3P1, RP11-520B13.8, AL161905.1, RP11-404P21.9, ZNF208, TRBC2, RP11-430C7.2, POLR2B, RPL7L1P2, RPS3AP2, CBX5, RP11-640N20.6, RPL30, MZT1P2, RP11-893G17.4, RPS12P31, DGKK, KIF5A, INPP5F,
SUMO2P2, CHRNA9, MTND5P27, AKR1C6P, COX17P1, ZNF134, CTD-2028E8.1, MRPS18AP1, DPY19L2P1, AIG1P1, ABCA11P, MTCO3P35, ZNF326, AC109631.1, RGS18, ZNF729, AC009784.4, WFDC6, RP11-255A11.4, RP3-435K13.1, FKBP1AP2, AL162151.3, PAK1, LCN10, BNIP3P36,
AP000647.3, PAICS, PLN, STRBP, RP11-72I2.1, RAB25, RP11-353N4.5, TAGAP, ESRP1, HMGB1P23, DDX18, RP5-884C9.3, NPM1, SMIM24, NSD1, CSE1L, AK4, RFX7, HSD17B4, BEX2, ADORA3, KB-1907C4.2, IPPK, CHD7, CTD-2503O16.3,
POU2F1, TP53TG3D, POGZ, PROM1, LRCOL1, LARS1, OPA1, ANAPC1, H1-1, HYDIN2, MROH3P, PALS2, LDHB, RPL7P22, FXR1, RP11-78F17.3, HMGB1P31, CCNJP2, RP11-23J9.7, OR4F17, PVALB, MAP2K6, STARD7, ZNF711, BNIP3P39,
GABRP, TESMIN, NMD3P2, GINS1, AC067940.1, CBL, RPL21P3, AC010975.2, EIF1AXP2, GNPAT, AC131056.6, FBXO30, EIF3M, HYDIN, RP11-138C24.2, RAN, LIN28B, RP11-291O7.1, RPS3AP50, RP11-420K14.3, RBPMS2, FNBP1L, FABP6, TAS2R3, FAM86MP,
RP11-313J2.1, RPL7P29, CKAP5, KIAA0232, DHX35, AC083862.6, DPY19L2, ZBTB34, EREG, EIF4EBP2, TICRR, EMX1, VWDE, RP11-255H23.2, RP11-263I1.1, BCL11A, AC069282.6, FAM241B, RNASEH1P1, ALMS1, RP11-701B6.1, FAR2P2, KNTC1, PRADC1P1, KDM6A,
MRPL57P8, ZNF207, C1GALT1P3, CEP192, RP11-506H20.2, LHX4, MSH6, RP11-551G24.2, SRSF7, RP11-365D9.1, NKAIN1, GFM2, OR3D1P, CKMT1A, PRSS48, RP11-498D10.8, RAP1BP1, SUPT16H, PARP16, TPI1P2, RP11-753E22.3, CCDC150P1, RHOU, RNMT, PHB1P13,
NASP, RP1-95L4.3, POLA1, RP11-580P21.1, TNKS2, YES1, SYT2, KRT18P14, ZNF92, RSL24D1P3, RP3-388M5.8, OR4F4, RP5-930J4.5, MED12L, AC012512.1, RP11-173M1.5, AC005041.11, PEG3, RPL19P14, ZNF807P, METTL22, HSPD1, GPR19, AC007875.2, TOX3,
NANOG, AGO1, ADAM22, TDRKH, RASL11B, BANF1P5, UGT3A1, GPR21, NSD3, NUP160, ZNF607, ZBTB39, MSH2, TCEAL5, DNAJA1P6, WNK3, RPL31P13, CCT5, CTC-470C15.1, SMARCC1, RBM27, HMGN2P38, ZDHHC23, GTF3C4, TRAJ11

Transcription factor: ZNF311 (zinc finger protein 311)
